Factor: mtl-2 (Metallothionein-2)
Species: Caenorhabditis elegans
Database: GTRD 18.06
Method: at least one ChIP-seq meta-cluster of the factor in the promoter, -1000 to +100 bp from the transcription start site

Bound genes (2254):
21ur-10014, 21ur-10063, 21ur-1009, 21ur-10153, 21ur-10232, 21ur-10250, 21ur-1030, 21ur-10334, 21ur-1053, 21ur-10618, 21ur-10634, 21ur-10754, 21ur-10800, 21ur-10855, 21ur-10927, 21ur-10929, 21ur-10939, 21ur-10940, 21ur-10970, 21ur-11044, 21ur-11100, 21ur-11137, 21ur-11151, 21ur-1116, 21ur-1117,
21ur-1121, 21ur-11275, 21ur-1133, 21ur-11412, 21ur-11432, 21ur-11445, 21ur-11526, 21ur-11529, 21ur-11534, 21ur-11589, 21ur-11598, 21ur-11634, 21ur-11676, 21ur-11709, 21ur-11737, 21ur-11756, 21ur-11772, 21ur-11809, 21ur-11836, 21ur-11866, 21ur-11908, 21ur-11924, 21ur-11949, 21ur-12181, 21ur-12301,
21ur-12313, 21ur-12370, 21ur-12419, 21ur-12675, 21ur-12756, 21ur-12761, 21ur-12807, 21ur-12855, 21ur-12882, 21ur-12883, 21ur-12894, 21ur-1297, 21ur-1298, 21ur-12997, 21ur-13055, 21ur-13102, 21ur-13132, 21ur-13200, 21ur-13249, 21ur-13340, 21ur-13410, 21ur-13458, 21ur-13489, 21ur-13582, 21ur-13595,
21ur-13599, 21ur-13616, 21ur-13651, 21ur-13713, 21ur-138, 21ur-13828, 21ur-13837, 21ur-13907, 21ur-14026, 21ur-14053, 21ur-14078, 21ur-14167, 21ur-1419, 21ur-14207, 21ur-14296, 21ur-14318, 21ur-14334, 21ur-14395, 21ur-14428, 21ur-14504, 21ur-14510, 21ur-14536, 21ur-14559, 21ur-1459, 21ur-14609,
21ur-1461, 21ur-14659, 21ur-14685, 21ur-14704, 21ur-1471, 21ur-14718, 21ur-14894, 21ur-14944, 21ur-14983, 21ur-15018, 21ur-1504, 21ur-15059, 21ur-15095, 21ur-15154, 21ur-152, 21ur-15236, 21ur-1525, 21ur-15330, 21ur-15347, 21ur-15376, 21ur-15419, 21ur-15434, 21ur-1545, 21ur-15461, 21ur-15572,
21ur-15588, 21ur-15609, 21ur-16, 21ur-1607, 21ur-1697, 21ur-1727, 21ur-173, 21ur-1815, 21ur-1831, 21ur-1872, 21ur-2014, 21ur-2039, 21ur-2046, 21ur-2072, 21ur-2095, 21ur-2107, 21ur-2174, 21ur-2180, 21ur-2225, 21ur-2243, 21ur-2264, 21ur-2317, 21ur-2360, 21ur-2555, 21ur-2599,
21ur-2607, 21ur-2674, 21ur-271, 21ur-2764, 21ur-2771, 21ur-2780, 21ur-2787, 21ur-2804, 21ur-2871, 21ur-2903, 21ur-2911, 21ur-3044, 21ur-3170, 21ur-3175, 21ur-3201, 21ur-3212, 21ur-3227, 21ur-3300, 21ur-3338, 21ur-339, 21ur-3398, 21ur-3406, 21ur-3409, 21ur-3417, 21ur-3443,
21ur-3468, 21ur-350, 21ur-3580, 21ur-3608, 21ur-3646, 21ur-370, 21ur-376, 21ur-3792, 21ur-3932, 21ur-3972, 21ur-3978, 21ur-400, 21ur-4096, 21ur-4127, 21ur-4166, 21ur-4169, 21ur-4240, 21ur-4281, 21ur-4534, 21ur-456, 21ur-458, 21ur-4612, 21ur-4633, 21ur-4675, 21ur-4698,
21ur-4746, 21ur-4759, 21ur-483, 21ur-4890, 21ur-4901, 21ur-4914, 21ur-4931, 21ur-501, 21ur-5017, 21ur-5046, 21ur-5084, 21ur-5242, 21ur-5291, 21ur-5318, 21ur-5334, 21ur-5467, 21ur-5506, 21ur-5517, 21ur-5524, 21ur-5975, 21ur-5988, 21ur-6062, 21ur-6138, 21ur-6204, 21ur-6212,
21ur-6227, 21ur-6263, 21ur-6369, 21ur-6417, 21ur-6432, 21ur-6528, 21ur-6535, 21ur-6610, 21ur-6632, 21ur-6651, 21ur-6681, 21ur-6683, 21ur-6693, 21ur-6768, 21ur-6796, 21ur-6812, 21ur-6831, 21ur-6874, 21ur-6888, 21ur-6915, 21ur-692, 21ur-6924, 21ur-6997, 21ur-7049, 21ur-7163,
21ur-7191, 21ur-7285, 21ur-73, 21ur-7319, 21ur-7343, 21ur-7362, 21ur-7368, 21ur-7370, 21ur-7377, 21ur-7402, 21ur-7403, 21ur-7505, 21ur-7582, 21ur-769, 21ur-7749, 21ur-7757, 21ur-7773, 21ur-7778, 21ur-779, 21ur-7809, 21ur-7825, 21ur-7841, 21ur-7860, 21ur-7887, 21ur-7891,
21ur-792, 21ur-7925, 21ur-7935, 21ur-7991, 21ur-8046, 21ur-8072, 21ur-8073, 21ur-8074, 21ur-8106, 21ur-8150, 21ur-8153, 21ur-8158, 21ur-8196, 21ur-822, 21ur-8223, 21ur-8297, 21ur-8340, 21ur-8382, 21ur-8405, 21ur-842, 21ur-8455, 21ur-8492, 21ur-859, 21ur-8623, 21ur-8660,
21ur-8663, 21ur-8675, 21ur-8789, 21ur-8832, 21ur-8833, 21ur-887, 21ur-8898, 21ur-8903, 21ur-8970, 21ur-8976, 21ur-9007, 21ur-9048, 21ur-9061, 21ur-9066, 21ur-910, 21ur-9145, 21ur-9200, 21ur-9216, 21ur-9228, 21ur-9312, 21ur-9313, 21ur-932, 21ur-9348, 21ur-9399, 21ur-9414,
21ur-9572, 21ur-9592, 21ur-963, 21ur-964, 21ur-9650, 21ur-9674, 21ur-9721, 21ur-9765, 21ur-9782, 21ur-9810, 21ur-9816, 21ur-9915, aars-2, aat-9, abcf-1, abcf-2, abhd-11.2, acbp-1, acdh-13, acr-18, acs-13, acsd-1, act-1, act-2, adal-1,
afmd-2, agl-1, AH10.2, ahsa-1, ain-1, aka-1, aldo-2, alg-5, algn-7, alh-9, aly-2, ani-2, ani-3, anmt-1, anr-2, anr-38, ant-1.1, aptf-2, aqp-12, ari-1.4, arid-1, atg-10, atg-9, atp-2, attf-6,
B0019.2, B0035.18, B0041.11, B0205.9, B0212.3, B0250.11, B0250.12, B0250.16, B0250.17, B0280.21, B0280.22, B0393.10, B0454.12, B0454.16, B0454.21, B0454.26, B0454.5, B0457.2, B0491.t1, B0491.t2, B0524.2, B0524.5, B0524.7, B0524.8, baf-1,
bath-36, bca-2, bckd-1A, BE0003N10.5, BE0003N10.6, BE0003N10.t1, bed-1, best-13, best-18, best-8, bir-1, blos-1, bmk-1, bmy-1, bop-1, bre-4, btbd-10, bub-1, bub-3, C01G10.7, C01G8.1, C02D4.15, C02F5.10, C03C10.7, C05C10.5,
C05C10.7, C05D2.12, C05D2.13, C05G5.7, C05G5.8, C05G6.4, C05G6.5, C05H8.3, C05H8.4, C06A1.4, C06A1.9, C06A5.3, C06B8.13, C06B8.14, C06B8.7, C06E7.95, C06G1.8, C07A12.19, C07A9.14, C07E3.15, C08D8.3, C08D8.6, C08E8.10, C08E8.12, C08E8.13,
C08E8.14, C08E8.6, C08E8.8, C09E7.4, C09E7.7, C09E9.1, C09H10.20, C10C6.13, C10G11.12, C13A10.4, C13A10.5, C14A4.6, C14B9.15, C15C6.3, C15C6.5, C15F1.14, C16A3.11, C16A3.15, C16C10.13, C16C2.7, C16C8.12, C16C8.14, C16D9.10, C16D9.11, C16D9.13,
C17C3.2, C17C3.22, C17C3.23, C17D12.8, C17E7.12, C17E7.4, C17F4.2, C17G10.14, C18A11.13, C18A3.12, C18A3.14, C18B12.4, C18B12.9, C23G10.1, C23G10.7, C23H5.10, C23H5.8, C24G6.10, C24G6.12, C24H11.13, C24H11.2, C25F9.t1, C25F9.t2, C25F9.t4, C26B2.7,
C26F1.13, C26F1.14, C26F1.3, C26H9A.3, C27F2.7, C28H8.14, C29A12.1, C29G2.2, C30C11.14, C30E1.9, C30F2.6, C31H1.98, C32D5.11, C33A12.3, C33A12.4, C33B4.4, C33E10.7, C33G3.t3, C34B4.5, C34C12.2, C34C12.8, C34E10.10, C35B1.t1, C36A4.4, C36B1.11,
C37A5.15, C37A5.t1, C37H5.15, C37H5.16, C37H5.5, C38D4.10, C39B5.5, C39E9.12, C40C9.7, C41H7.10, C41H7.2, C43D7.13, C43D7.17, C43D7.18, C43D7.19, C44E4.10, C45G7.13, C45G7.4, C45G7.8, C45G7.9, C46C2.12, C46F11.4, C46G7.111, C46G7.5, C47A10.t5,
C47E8.4, C47F8.10, C47F8.9, C47G2.4, C47G2.6, C49A1.11, C49C3.3, C49G7.14, C52E4.14, C52E4.8, C53B7.8, C53C11.4, C53D6.12, C53D6.18, C53D6.t1, C54H2.10, C55A6.1, C55A6.10, C55B7.11, C56C10.14, C56C10.15, cbd-1, CC8.2, ccct-1, ccep-135,
cct-1, cct-2, cct-3, cct-5, cct-6, cct-7, cct-8, CD4.11, cdc-37, cdc-48.1, cdd-2, cdh-1, cdt-1, CE7X_3.2, cec-5, ceh-38, ceh-39, ceh-92, cert-1, cey-2, cgh-1, chaf-2, chat-1, chmp-7, chp-1,
chs-1, ciao-1, cin-4, cisd-3.2, citk-1, citk-2, cki-2, clec-104, clec-123, clec-125, clec-126, clec-169, clec-172, clec-57, clec-87, clec-88, clec-91, clp-6, cls-2, cmd-1, cmtr-1, cnc-7, cnk-1, cogc-2, coh-3,
coh-4, col-111, col-38, col-52, col-63, cox-5A, cox-5B, cox-6B, cpar-1, cpg-1, cpg-2, cpg-3, cpn-1, cpsf-1, cpz-1, crh-1, crld-1, crt-1, csc-1, csr-1, cTel29B.1, cTel29B.2, ctnb-1, cts-1, cyb-1,
cyb-2.1, cyb-2.2, cyb-3, cyc-2.1, cye-1, cyn-7, cyp-31A3, cyp-33C2, czw-1, D1007.15, D1086.3, D2005.4, daf-10, daf-2, daf-41, daz-1, dbd-9, dcs-1, ddx-35, ddx-46, denn-4, dhc-1, dhp-1, dhs-11, dhs-3,
dkc-1, dlc-1, dmd-3, dnj-11, dnj-12, dnj-13, dnj-15, dnj-19, dnj-28, dohh-1, dolk-1, dot-1.1, drap-1, drh-2, drr-2, duo-1, dut-1, dvc-1, DY3.10, dyf-3, dyn-1, dys-1, E02C12.12, eak-3, ears-2,
eat-16, ech-4, ech-7, edg-1, eel-1, eelo-1, eelo-2, efl-1, egas-1, egc-3, egg-1, egg-3, egg-4, egg-5, egl-30, ego-2, egrh-2, ehbp-1, ehs-1, eif-2A, eif-2Bgamma, eif-3.C, elks-1, elmd-1, elo-8,
elof-1, elt-6, emb-1, enpl-1, enu-3.2, enu-3.3, epc-1, eri-12, esyt-2, exo-3, F01D5.12, F01D5.13, F01D5.14, F01D5.7, F01D5.8, F01G4.4, F02E11.7, F02E11.t1, F02H6.4, F07C6.5, F07C6.7, F07E5.5, F08G2.10, F08G2.12, F08G2.15,
F08G2.17, F08G2.4, F08H9.10, F08H9.11, F08H9.14, F09E10.16, F09E5.11, F09E5.18, F09E5.9, F10D2.13, F10D2.15, F10D7.5, F11A1.t2, F11A5.14, F13A7.11, F13A7.12, F13D12.5, F13G11.145, F14B6.8, F14B6.t1, F14B6.t2, F14E5.2, F14H3.6, F14H8.8, F16A11.9,
F16B12.6, F18A1.7, F18A11.6, F19B10.14, F19B2.12, F19B2.5, F20D12.12, F21A3.11, F22H10.6, F23F1.5, F25D1.11, F25D1.7, F25F2.1, F25G6.16, F25G6.19, F25H2.15, F26E4.14, F26E4.16, F26F2.7, F27E11.6, F27E11.t1, F28F8.t1, F28F8.t3, F28H1.4, F28H6.4,
F30A10.16, F30A10.9, F31B9.3, F31C3.15, F31D4.2, F32B5.9, F32D1.7, F32D8.13, F32D8.7, F32H2.10, F33C8.7, F33C8.9, F33E11.3, F33H12.1, F33H2.3, F33H2.8, F35C11.11, F35C11.5, F35C5.1, F35G12.7, F36D1.12, F36D1.9, F36G9.13, F36H12.14, F36H12.65,
F36H12.66, F37B12.3, F37D6.3, F37F2.2, F37F2.4, F38A1.17, F38A5.2, F38B7.13, F38E11.10, F38E11.11, F38E11.23, F38E11.24, F38E11.9, F39F10.2, F39H11.1, F39H2.3, F40F9.14, F40F9.15, F40G12.13, F40G12.14, F41B4.3, F42C5.12, F42H10.14, F42H10.6, F43A11.8,
F43C11.14, F43D2.2, F43E2.11, F43E2.12, F43G6.16, F43G6.3, F44B9.11, F44E5.10, F44E5.16, F44E5.4, F44E5.5, F44E5.6, F44E5.7, F44E5.8, F44E7.17, F44E7.4, F45H7.10, F45H7.11, F46H5.2, F47C8.5, F47D12.9, F47F6.13, F47F6.15, F47G4.11, F47G4.9,
F52B5.7, F52C12.6, F52D4.1, F53A10.2, F53A3.5, F53A3.8, F53E10.6, F53G2.10, F53H4.6, F54A3.10, F54A3.5, F54A3.6, F54A3.7, F54A3.9, F54C4.6, F54C9.16, F54C9.17, F54D11.3, F54D12.15, F54D12.21, F54D12.9, F54D12.t1, F54D5.18, F54D5.22, F54D5.9,
F54E12.2, F54E7.10, F54E7.11, F54F11.6, F55G1.6, F55G7.1, F56B3.13, F56B3.15, F56B3.4, F56B3.6, F56D12.11, F56D12.t2, F56D12.t3, F56F11.1, F56F11.4, F56F11.t1, F56H6.14, F56H6.16, F56H6.17, F56H6.2, F57A10.4, F57A8.9, F57B9.1, F57G8.13, F57G8.t3,
F58D5.6, F58D5.t1, F58G1.11, F58G1.2, F58G11.4, F58H7.10, F58H7.9, F59A1.17, F59A1.t7, F59A2.5, F59A6.11, F59A7.8, F59C6.15, F59C6.18, F59C6.19, F59D12.9, F59E12.14, F59G1.4, F59H5.5, fahd-1, famp-1, far-4, fars-2, fat-1, fau-1,
fbxa-111, fbxa-191, fbxa-20, fbxa-217, fbxa-76, fbxa-77, fbxa-90, fbxa-99, fbxb-112, fbxb-58, fbxc-23, fbxc-50, fbxl-2, fbxo-11.2, fdgt-1, feh-1, fil-1, fipp-1, fipr-29, fkb-6, fli-1, fre-1, frl-1, frm-1, frpr-14,
fubl-2, gba-1, gba-2, gbas-1, gck-2, gcy-11, gcy-35, gei-1, gei-14, gex-3, gex-4, gex-5, glb-31, glb-33, gld-2, glh-2, glh-4, gln-1, gln-3, gln-5, gln-6, glp-1, gmpr-1, gpa-1, gpd-1,
gpd-4, gpr-1, gpr-2, grif-1, grsp-1, gskl-2, gsox-1, gst-7, gstk-1, gtf-2F2, gtsf-1, gvd-1, H05C05.2, H06I04.10, H06I04.11, H06I04.12, H06I04.13, H06I04.14, H06I04.6, H09G03.3, H10D18.5, H10E21.1, H14E04.2, H14E04.6, H14E04.8,
H27M09.5, H27M09.6, H27M09.7, H28G03.9, H41C03.3, hat-1, hcp-1, hcp-3, hcp-4, herd-1, hil-4, hil-5, hip-1, his-39, his-42, his-47, his-59, his-6, his-60, his-67, his-68, his-72, hlh-33, hmg-3, hmg-6,
hpa-1, hpa-2, hpo-29, hpo-32, hpo-9, hrde-1, hrde-4, hrg-10, hrpr-1, hsb-1, hsf-2, hsp-1, hsp-110, hsp-16.2, hsp-16.20, hsp-16.41, hsp-3, hsp-4, hsp-6, hsp-60, hsp-70, hsp-90, hst-6, hxk-3, hyls-1,
icap-1, icd-1, icd-2, icp-1, idh-1, idpc-1, ift-43, ify-1, ile-2, ima-1, ima-2, imb-1, imb-3, immp-2, imp-1, imp-2, inos-1, ins-33, ins-37, ins-39, ints-4, ints-5, inx-22, ipla-1, ire-1,
irk-3, irld-50, irld-57, irld-66, isw-1, itsn-1, ivph-3, jip-1, jtr-1, jun-1, K01A2.5, K01G5.10, K01G5.11, K02B9.6, K02B9.9, K02C4.7, K02D10.8, K03B8.10, K03B8.11, K03H1.7, K04G7.1, K05C4.4, K05C4.8, K05G3.t1, K06B9.2,
K07A1.13, K07A9.6, K07C10.2, K07C10.6, K07C10.t1, K07C5.13, K07C5.3, K07D4.2, K07D4.5, K07E8.13, K07E8.7, K08A2.12, K08A2.16, K08A2.9, K08B5.8, K08C9.1, K08F11.6, K08F11.7, K08H10.13, K08H10.14, K08H10.15, K08H2.3, K09E9.8, K09F6.3, K09H11.16,
K09H11.9, K09H9.1, K09H9.7, K10D2.5, K11H12.12, K11H12.13, K11H12.8, K12C11.3, K12G11.12, K12H6.14, K12H6.15, K12H6.2, kbp-4, ketn-1, kin-20, kin-29, kin-35, klp-10, klp-15, klp-16, klp-18, klp-7, knl-1, kola-5, kup-1,
kvs-4, larp-1, lbp-9, lea-1, lec-12, lem-3, lep-2, let-7, let-99, lgc-30, lgc-9, lido-7, lido-8, lig-1, lin-13, lin-15B, lin-17, lin-23, lin-35, lin-36, lin-38, lin-4, lin-46, lin-5, lin-53,
lin-61, lin-7, lin-9, linc-1, linc-143, linc-153, linc-169, linc-18, linc-27, linc-42, linc-8, linc-82, LLC1.121, lmtr-5, lotr-1, lrg-1, lst-1, ltd-1, M01D7.9, M01E10.4, M01E5.t1, M01G5.10, M03C11.3, M03D4.78, M04D5.4,
M04F3.2, M106.8, M116.5, M117.12, M117.3, M70.1, M70.10, M88.10, mac-1, madf-11, madf-6, mak-2, malt-1, mans-1, maph-1.2, maph-1.3, mbf-1, mboa-6, mca-3, mcm-2, mcm-3, mcm-4, mcm-5, mcm-6, mdl-1,
mdt-26, mec-6, mei-2, meic-1, mel-28, mel-32, memi-1, mes-2, mesp-1, mex-1, mex-3, mex-5, mex-6, mfsc-1, mfsd-13.1, mfsd-8.3, mgrn-1, mig-5, mihp-1, mip-1, mip-2, mir-1831, mir-229, mir-35, mir-36,
mir-37, mir-38, mir-39, mir-40, mir-41, mir-49, mir-4932, mir-4935, mir-52, mir-53, mir-5593.2, mir-64, mir-65, mir-66, mir-80, mir-800, mir-8195, mir-8196.1, mir-8196.2, mksr-2, mlc-5, mnk-1, mob-2, mob-3, mog-4,
mop-25.3, morc-1, mppa-1, mrg-1, mrpl-15, mrpl-37, mrpl-46, msh-5, msp-52, mter-4, mtm-3, mtq-2, mtx-1, mzt-1, nape-2, nasp-1, nasp-2, nbet-1, ncap-1, ncs-6, ndk-1, nduc-2, nduf-2.2, nduf-7, ndx-4,
nep-17, nep-18, nex-1, nex-2, nfi-1, nft-1, nfx-1, nhr-141, nhr-191, nhr-193, nhr-240, nhr-277, nhr-47, nhr-48, nhr-80, nhr-96, nlp-25, nlp-99, nmat-2, nol-10, nol-6, nono-1, nop-1, nos-2, nova-1,
npp-18, npp-20, npp-22, npp-3, npp-6, npp-8, npp-9, nra-2, nse-4, nspc-17, nspf-1, nspg-8, nssp-12, nssp-71, nssp-73, nstp-10, nstp-6, nsun-5, ntl-2.1, nurf-1, oef-1, oma-1, ooc-5, oops-1, orc-1,
orc-5, ostb-1, oxi-1, pabp-2, par-2, par-3, par-4, par-5, pars-2, pas-5, pas-6, pbs-7, pcbd-1, pccb-1, pch-2, pck-1, pck-2, pcn-1, pcs-1, pdhb-1, pdi-2, pdi-3, pdi-6, pdtf-1, pek-1,
perm-1, pfs-2, pgk-1, phf-10, phf-31, pid-3, pid-5, pif-1, pig-1, piit-1, pik-1, plk-1, plk-2, plk-3, plrg-1, pnpt-1, pola-1, pold-1, polk-1, pos-1, pqn-21, pqn-41, pqn-42, pqn-80, pqn-82,
prcc-1, prde-1, prdh-1, prdx-2, prmt-9, prom-1, prp-19, prx-1, pst-2, pstk-1, ptc-1, ptp-1, ptpn-22, ptr-2, ptr-22, puf-11, puf-3, puf-5, puf-6, puf-7, pycr-4, pygl-1, qars-1, R03D7.2, R04A9.3,
R04A9.t1, R05D7.3, R05D7.8, R05F9.14, R05H5.3, R06B10.8, R06C1.10, R06C1.12, R06C1.8, R06C7.2, R06F6.8, R08C7.17, R08C7.19, R08D7.8, R09A1.6, R09B3.6, R107.5, R10E11.9, R10F2.4, R10F2.7, R11A5.6, R12B2.7, R12E2.18, R148.5, R160.11,
R173.11, R186.3, R186.8, rab-18, rab-5, rac-3, ral-1, ran-1, rbm-3.1, rec-8, rep-1, rexd-1, rfth-1, rga-3, rga-8, rgr-1, rhgf-3, rib-2, rif-1.1, rilp-1, rmd-1, rme-1, rme-2, rmh-2, rmif-2,
rnh-2, rnr-1, rnr-2, rod-1, rotr-1, rpa-1, rpa-2, rpb-12, rpb-6, rpl-15, rpl-22, rpl-3, rpl-35, rpl-37A, rpl-39, rpl-5, rpl-7A, rpn-2, rpn-3, rpn-6.1, rpoa-2, rpr-1, rps-28, rps-6, rrf-2,
rrn-2.1, rrn-3.1, rrn-4.15, rsa-1, rsa-2, rsd-2, sam-4, sap-140, saps-1, sas-5, sas-6, scav-3, scc-3, scp-1, sdc-2, sdhd-1, sdz-35, sec-31, sec-61.B, sec-61.G, ser-4, serp-1.1, set-11, set-16, set-21,
set-5, set-9, sft-1, sfxn-1.4, sgo-1, sgt-1, simr-1, ska-3, skih-2, skpt-1, slc-25A32, slcr-46.2, slr-2, sls-2.1, sls-2.10, sls-2.11, sls-2.12, sls-2.13, sls-2.14, sls-2.15, sls-2.16, sls-2.17, sls-2.18, sls-2.19, sls-2.2,
sls-2.3, sls-2.4, sls-2.5, sls-2.7, sls-2.8, sls-2.9, sma-4, smc-4, smc-5, smc-6, smgl-2, smi-1, smn-1, smr-1, sms-3, sms-5, smy-1, smy-10, smy-11, smy-12, smy-2, smy-3, smy-7, smy-8, smy-9,
sna-2, snpc-3.1, snpc-3.4, snr-4, snt-5, snx-13, soem-1, spat-2, spcs-2, spd-1, spd-2, spd-5, spe-17, spe-39, spex-2, spig-18, spn-4, spo-11, spp-31, spsb-1, spsb-2, spt-4, sptf-3, sqv-3, sre-44,
srh-128, srh-170, sri-33, sri-60, sri-61, srj-49, srj-51, srlf-29, srpr-1.2, srt-72, sru-41, srv-15, srw-10, srw-81, srw-83, srx-11, srx-12, srx-89, srx-93, srz-5, srz-84, srz-97, sti-1, str-93, sucl-2,
suds-3, sup-39, sup-6, sup-9, supr-1, swsn-4, swt-4, syf-2, sygl-1, syp-3, syp-4, syp-5, syp-6, T01C3.3, T01H3.7, T04C12.18, T04C12.24, T04D3.5, T04D3.t2, T04D3.t4, T05A8.t1, T05C7.3, T05F1.2, T06D8.11, T06D8.17,
T06E6.1, T07D4.7, T08B6.2, T08B6.64, T08D2.11, T08D2.9, T08G5.11, T08G5.18, T08G5.3, T10B5.13, T10B5.4, T12D8.11, T13B5.11, T13F2.6, T18D3.6, T19C4.11, T19C4.12, T19C4.16, T19C4.17, T19C4.t1, T19E7.26, T19H12.2, T20G5.9, T21B10.3, T21F2.3,
T22D1.3, T22E6.1, T23B5.3, T23F4.2, T24B8.12, T24B8.7, T24C4.5, T24D8.10, T25D1.3, T25G3.1, T26A8.6, T26C11.10, T26E3.14, T27A8.8, T27E4.1, T27E4.11, T27E4.12, T27E4.15, T27E4.22, T27E7.10, T27E9.2, T27F6.6, T28D6.14, T28D6.15, T28F4.1,
taf-10, taf-6.1, tag-294, tag-342, tasp-1, tba-2, tba-7, tbb-1, tbc-14, tbc-9, tctn-1, tdpo-1, tent-5, test-1, thoc-3, tim-1, tir-1, tmed-10, tmem-120, toc-1, toe-2, tofu-6, tofu-7, top-2, tos-1,
trap-1, trap-2, trap-3, trcs-1, trm-2A, trm-61A, trp-2, trpp-5, trul-1, tsen-34, tsr-1, ttc-7, ttll-4, ttm-5, ttr-24, ttr-25, twk-45, tyra-2, uaf-1, uaf-2, uba-1, ubc-19, ubc-3, ubc-6, ubc-7,
ubc-9, ubh-2, ubq-1, ubql-1, ubr-5, ucr-2.3, uda-1, ufd-2, ugt-12, ugt-40, ugt-53, ulp-3, ulp-5, unc-103, unc-116, unc-23, unc-31, unc-85, uncp-18, usp-3, usp-39, usp-4, usp-48, uvs-1, vab-10,
vamp-8, VF15C11L.1, VF15C11L.2, vha-1, vha-13, vha-18, vha-19, vha-3, vha-7, vps-32.1, vps-51, vps-72, VW02B12L.2, VW02B12L.t1, W02G9.4, W03A5.2, W03B1.17, W03B1.5, W03C9.5, W03D8.13, W03D8.3, W03F9.1, W04A8.6, W04D2.14, W04D2.7,
W04G5.11, W04G5.16, W04G5.8, W05F2.3, W05F2.6, W06A7.4, W06B4.1, W06D4.3, W06H8.15, W07B8.4, W07G1.23, W07G1.25, W07G1.9, W08E12.7, W08F4.3, W09C5.12, W09C5.13, W09C5.14, W09C5.15, W09G10.8, W09G12.10, W09G3.13, W09G3.15, W10C8.12, W10D9.3,
W10G11.23, wago-1, wago-4, WBGene00015973, WBGene00016041, WBGene00019201, WBGene00021577, wee-1.3, wht-2, wht-7, wip-1, wwp-1, xbx-4, xnd-1, xpo-1, xrep-4, Y104H12D.9, Y105C5A.1275, Y105C5A.1283, Y105C5A.1284, Y105C5A.24, Y105C5B.1414, Y105C5B.1416, Y105C5B.19, Y105E8A.13,
Y10G11A.92, Y110A2AL.17, Y110A2AR.1, Y110A7A.15, Y110A7A.23, Y111B2A.1, Y111B2A.12, Y111B2A.2, Y111B2A.34, Y116A8C.30, Y116A8C.44, Y116F11A.3, Y116F11A.6, Y116F11B.11, Y116F11B.8, Y119C1B.10, Y119D3B.10, Y119D3B.23, Y119D3B.24, Y119D3B.25, Y119D3B.26, Y119D3B.t1, Y14H12B.1, Y14H12B.2, Y18D10A.29,
Y18D10A.3, Y18D10A.4, Y22D7AL.10, Y22D7AL.17, Y22D7AL.18, Y22D7AL.19, Y22D7AL.6, Y22D7AL.t4, Y22D7AL.t5, Y22D7AL.t6, Y22D7AR.19, Y23H5A.8, Y23H5A.9, Y23H5B.10, Y23H5B.13, Y23H5B.7, Y24D9A.10, Y24D9A.9, Y24D9B.1, Y26G10.1, Y32B12B.2, Y32B12B.4, Y32G9A.13, Y32G9A.3, Y32G9B.1,
Y32H12A.8, Y34B4A.15, Y34D9A.3, Y37A1A.4, Y37A1B.330, Y37A1B.331, Y37A1B.332, Y37A1B.336, Y37A1B.337, Y37D8A.28, Y37E11AL.13, Y37E11AM.2, Y37E3.20, Y37E3.29, Y37H9A.2, Y37H9A.4, Y37H9A.5, Y38A10A.10, Y38A10A.8, Y38E10A.22, Y38E10A.24, Y38E10A.t1, Y38F2AL.10, Y38F2AL.11, Y38F2AL.12,
Y38F2AL.8, Y38F2AR.16, Y39A1A.16, Y39A1A.28, Y39A1A.29, Y39A3CL.10, Y39A3CL.11, Y39A3CL.12, Y39A3CL.13, Y39A3CL.4, Y39A3CL.8, Y39A3CL.9, Y39A3CR.10, Y39B6A.18, Y39B6A.43, Y39B6A.69, Y39B6A.72, Y39B6A.73, Y39B6A.82, Y39B6A.t10, Y39B6A.t9, Y39G10AR.32, Y39G10AR.9, Y40H7A.4, Y40H7A.t2,
Y41D4B.33, Y41D4B.4, Y41E3.458, Y41E3.460, Y43F8B.1, Y43F8B.2, Y43F8B.20, Y43F8C.11, Y43F8C.26, Y43F8C.27, Y43F8C.9, Y43F8C.t3, Y43F8C.t4, Y44A6D.5, Y45F10B.17, Y45F10B.59, Y45F10D.7, Y45G5AM.7, Y46E12BL.9, Y47D3A.1, Y47G6A.25, Y47H9A.2, Y47H9A.4, Y47H9A.5, Y47H9C.12,
Y47H9C.14, Y48A6C.10, Y48B6A.21, Y48C3A.20, Y48C3A.25, Y48E1C.1, Y48G10A.2, Y48G1C.12, Y48G1C.8, Y48G8AL.13, Y48G9A.17, Y48G9A.18, Y48G9A.7, Y48G9A.9, Y49E10.21, Y49E10.36, Y49E10.7, Y49F6B.14, Y49F6B.16, Y49F6B.17, Y49F6B.9, Y49G5B.5, Y50D4A.1, Y50D4A.5, Y50D7A.10,
Y50D7A.15, Y50D7A.17, Y50E8A.12, Y51A2B.12, Y51A2B.14, Y51A2B.8, Y51A2D.1, Y51A2D.13, Y51H4A.23, Y51H4A.940, Y51H7BM.2, Y51H7C.19, Y51H7C.25, Y51H7C.26, Y51H7C.3, Y51H7C.39, Y51H7C.40, Y52B11A.19, Y53C10A.1, Y53C10A.20, Y53C10A.21, Y53F4B.11, Y53F4B.19, Y53F4B.44, Y53F4B.47,
Y53F4B.9, Y53G8AL.3, Y53G8AL.4, Y53G8AR.10, Y53G8B.1, Y53H1C.10, Y53H1C.11, Y53H1C.3, Y53H1C.4, Y53H1C.5, Y53H1C.6, Y54B9A.1, Y54E5A.2, Y54E5A.8, Y54F10AM.12, Y54F10BM.9, Y54G11A.17, Y54G11A.2, Y54G2A.12, Y54G2A.21, Y54G2A.45, Y54G2A.50, Y54G2A.57, Y54G2A.69, Y54G2A.70,
Y54G2A.77, Y54G2A.t3, Y54G9A.14, Y54G9A.15, Y54G9A.7, Y54G9A.8, Y54H5A.5, Y55B1AR.2, Y55B1BR.6, Y55D5A.4, Y55D5A.8, Y55F3AM.21, Y55F3AM.5, Y55F3AM.9, Y55F3AR.2, Y55F3BL.6, Y55F3BR.1, Y55F3BR.13, Y55F3BR.14, Y55F3BR.17, Y55F3BR.9, Y57A10B.9, Y57G11C.1140, Y57G11C.1141, Y57G11C.1145,
Y57G11C.35, Y57G11C.43, Y57G11C.8, Y59A8B.12, Y59A8B.21, Y59A8B.t1, Y59A8B.t2, Y59C2A.1, Y59C2A.2, Y59C2A.3, Y59C2A.4, Y59E9AL.36, Y62F5A.12, Y62F5A.14, Y62F5A.15, Y62F5A.16, Y65B4A.2, Y65B4BL.10, Y65B4BL.7, Y65B4BR.10, Y66D12A.3, Y66D12A.6, Y67A10A.14, Y67D2.10, Y67D2.9,
Y67D2.t1, Y67D2.t3, Y69A2AR.1, Y69A2AR.16, Y69A2AR.36, Y69A2AR.40, Y69A2AR.42, Y69A2AR.43, Y69A2AR.44, Y69H2.20, Y69H2.26, Y69H2.7, Y6D1A.1, Y70C5A.t1, Y71A12B.18, Y71A12B.30, Y71A12C.4, Y71G12B.30, Y71H2AM.12, Y71H2AM.20, Y71H2AM.t1, Y73B3A.1, Y73B3A.18, Y73B3A.20, Y73B3A.26,
Y73B3A.27, Y73B3A.28, Y73B3A.29, Y73B3A.3, Y73B3A.30, Y73B3A.t1, Y73B6A.14, Y73B6A.6, Y73B6BL.282, Y73B6BL.29, Y73B6BL.45, Y73E7A.1, Y73F8A.1162, Y73F8A.1172, Y73F8A.1173, Y73F8A.1175, Y73F8A.12, Y73F8A.13, Y73F8A.15, Y73F8A.t1, Y73F8A.t4, Y74C9A.6, Y75B12B.1, Y75B12B.11, Y75B12B.12,
Y75B12B.16, Y75B8A.13, Y75B8A.23, Y75B8A.49, Y75B8A.62, Y77E11A.12, Y77E11A.18, Y77E11A.7, Y77E11A.t1, Y7A5A.15, Y80D3A.15, Y82E9BR.26, Y82E9BR.27, Y82E9BR.28, Y82E9BR.3, Y82E9BR.30, Y82E9BR.t1, Y87G2A.1, Y87G2A.18, Y92C3A.4, Y92C3A.5, Y92C3A.7, Y92C3A.t2, Y92C3A.t3, Y94H6A.7,
Y97E10AR.6, Y97E10C.t1, ZC123.8, ZC15.11, ZC155.4, ZC239.4, ZC239.6, ZC262.7, ZC308.4, ZC404.1, ZC434.8, ZC581.14, zen-4, zfp-1, zhp-2, zip-1, zip-12, zip-2, ZK1005.2, ZK1053.2, ZK1240.1, ZK1240.8, ZK1290.22, ZK1290.5, ZK1307.1,
ZK1320.9, ZK154.5, ZK20.8, ZK20.9, ZK228.t1, ZK262.16, ZK262.18, ZK262.19, ZK265.11, ZK354.3, ZK354.9, ZK355.2, ZK380.2, ZK380.t1, ZK524.4, ZK546.3, ZK617.18, ZK617.8, ZK675.7, ZK892.6, ZK897.2, ZK897.3, ZK897.4, ZK897.8, ZK897.9,
znf-598, ztf-27, zwl-1, zyg-1
